# ZNF425 (zinc finger protein 425)

Organism: Homo sapiens
Source: ChEA3 tissue library, osteoblast
Content: genes co-expressed with the factor in samples of this tissue

Co-expressed genes (300):
GCC1, TMEM185A, ZNF260, DNAJC16, TMCC1, ZNF547, TMEM184C, UTP14C, RAB2A, KBTBD7, ZNF786, TADA2B, IFRD1, SIAH2, ZNF30, FAM220A, PPP1R3D, SLC9D1, UBE2H, MPZL1, GSPT2, DNAJB9, CCDC174, TBC1D20, ZNF134,
ZNF322, KLHDC10, ZNF879, PEX12, GALNT11, TMEM260, DBT, ZBED8L, RNF216, IFNGR1, SLC39A6, TBCEL, EDEM3, ZNF24, VPS37A, MACO1, RAB10, ZNF616, MEX3C, SLC39A11, BBS12, ZNF420, DNAJC3, TMEM248, NACC2,
MAP10, FBXO30, RIMOC1, WBP1L, FN1, ZFTA, ALG2, ZNF75D, L3MBTL3, LEPROT, GPX8, ZNF623, GPBP1L1, PRDM2, FBH1, MTDH, PDXDC1, IGF2R, STX6, KIRREL1, PXDN, KLHL28, TSSK6, TRMT1L, ATAD1,
ZNF613, FBXO42, NCK1, MSANTD4, SNPH, TTC23, SLC33A1, USP38, RPS6KA2, PCF11, PUM1, UBFD1, TM9SF2, ZNF14, HIPK2, BTRC, COL5A2, CHPF2, DDI2, GOLPH3, TMEM181, ZNF112, PNPLA8, EXOC8, LMF1,
ATXN7L3B, PRRG1, PABIR1, VPS26B, BTBD7, PPIC, SERPINH1, ZNF607, KAT14, SPECC1L, ATRN, SLC30A5, SLC2A10, ZBTB34, ARL8A, TRIM13, EXD2, FAM120B, ZNF285, ZMPSTE24, ZSCAN21, COL1A2, TDRP, GPR137B, KDM5B,
ACVR1, PIGM, SH3PXD2B, BSDC1, TOR1AIP1, CLCN3, CUX1, SNX19, ZNF329, PEX11B, RAB3GAP2, UST, YPEL2, NUFIP2, SPART, TM9SF3, VPS4B, FAM114A1, ZDHHC9, ZNF816, ANO6, CEP104, ZNF658B, LYSMD1, TBC1D2B,
DICER1, LAMB1, FOXN3, PIK3CA, MTF1, PRR14L, N4BP1, LENG9, B3GALT6, KIF16B, FKBP7, STIMATE, SLC17A5, RNF14, CCDC126, WDR47, ZNF391, ZNF518B, RGL1, P3H1, ZKSCAN1, CLDN12, FNDC3B, NUDT18, VGLL4,
ZNF275, PRKAB2, CUEDC1, GATAD1, GPATCH2L, EP300, SLC45A4, APC2, POGLUT2, ZNF610, KLHL9, PMP22, EFR3A, PIGN, PPP2R5A, SARAF, COL3A1, SLC15A4, GJA1, RFTN2, RNF6, KIDINS220, CSGALNACT2, GAREM1, SEC24B,
ZNF575, NAA30, LRRC37A17P, RHOBTB1, RP11-894J14.5, OSBP, JDP2, WASL, CACFD1, FKBP9, PPARA, SLC35C1, IMPACT, ATP9A, LEMD3, WIPI1, DHRS7, FUT4, TXNRD1, PLEKHA8, DYM, SPARC, ZFP30, OSBPL2, DNAAF9,
OSTC, KLHL20, TTLL1, ZNF570, ZNF181, CUL5, MMAA, PCDHGA10, EIF2AK3, TUT7, ZNF41, USP47, HERPUD1, FAM89A, ZNF287, ZNF566, TMED7, MANBA, PLPP6, CDC42BPB, PDPK1, JKAMP, TIGD6, GSN, SH3GLB1,
MKRN1, COG5, ZNF569, UBR3, PWWP2B, ARHGEF2, BBX, PIWIL4, C19orf12, GSK3B, ZNF319, MAVS, SDC3, GLCCI1, SMO, COL5A1, NAPEPLD, AP5M1, NEMF, ZNF491, ZNF227, EIF4G3, SERINC3, ARB2A, ZDHHC5,
ZNF235, ARID4B, SYNC, CACHD1, JAZF1, ZNF746, NID2, TRIQK, MSC, PCGF3, NUDT4B, NUDT4P2, NCK2, RHBDD1, TTC17, JHY, DPY19L3, TBC1D14, HERPUD2, KLF13, MAN1A2, RAB6A, TRAPPC11, BICD2, FAM174A
